microRNA set: C1orf74
Species: Homo sapiens
Database: miEAA, NPInter mature

microRNAs (1):
hsa-miR-27b-3p
